Organism: Rattus norvegicus
Source: Rat Genome Database disease ontology annotations
Evidence codes: ISO sequence orthology

Genes annotated directly (1):
- Mmp14 (matrix metallopeptidase 14): ISO from CTD; ISO from OMIM; ISO from ClinVar PMID:25741868

Disease: Winchester syndrome
A syndrome that is characterized by a loss of bone tissue particularly in the hands and feet.
Identifier: DOID:0080696
Synonyms: MMP14-RELATED CONDITION; Winchester disease; Winchester-Grossman disease; Winchester-Grossman syndrome; WNCHRS
Parent terms: is a osteoporosis; is a syndrome; is a Osteolysis; is a Growth Disorders; is a Contracture; is a Multiple Abnormalities; is a Corneal Opacity
